Set: TG(22:1(13Z)/20:3(5Z,8Z,11Z)/22:1(13Z))
Species: Homo sapiens
Database: Harmonizome dataset HMDB Metabolites of Enzymes
Link: http://www.hmdb.ca/metabolites/HMDB51612
Set type: metabolite
Association: protein-metabolite associations by manual literature curation
Measurement: association by literature curation

Genes (34):
- APOA1 (apolipoprotein A1)
- APOA4 (apolipoprotein A4)
- APOA5 (apolipoprotein A5)
- APOB (apolipoprotein B)
- APOC3 (apolipoprotein C3)
- APOE (apolipoprotein E)
- CD36 (CD36 molecule (CD36 blood group))
- CEL (carboxyl ester lipase)
- CES1 (carboxylesterase 1)
- CETP (cholesteryl ester transfer protein)
- CPT1A (carnitine palmitoyltransferase 1A)
- CPT1B (carnitine palmitoyltransferase 1B)
- CPT2 (carnitine palmitoyltransferase 2)
- DGAT1 (diacylglycerol O-acyltransferase 1)
- DGAT2 (diacylglycerol O-acyltransferase 2)
- LIPA (lipase A, lysosomal acid type)
- LIPC (lipase C, hepatic type)
- LIPE (lipase E, hormone sensitive type)
- LIPF (lipase F, gastric type)
- LIPG (lipase G, endothelial type)
- LPL (lipoprotein lipase)
- MGLL (monoglyceride lipase)
- MOGAT1 (monoacylglycerol O-acyltransferase 1)
- MOGAT2 (monoacylglycerol O-acyltransferase 2)
- MOGAT3 (monoacylglycerol O-acyltransferase 3)
- MTTP (microsomal triglyceride transfer protein)
- P4HB (prolyl 4-hydroxylase subunit beta)
- PLB1 (phospholipase B1)
- PNLIP (pancreatic lipase)
- PNLIPRP1 (pancreatic lipase related protein 1)
- PNLIPRP2 (pancreatic lipase related protein 2 (gene/pseudogene))
- PNPLA3 (patatin like domain 3, 1-acylglycerol-3-phosphate O-acyltransferase)
- PNPLA4 (patatin like domain 4, phospholipase and triacylglycerol lipase)
- SLC27A1 (solute carrier family 27 member 1)
